GO term: skotomorphogenesis
Species: Arabidopsis thaliana
Database: Gene Ontology annotations
Description: The control of plant growth, development, and differentiation in response to growth in darkness.
Identifier: GO:0009647
Parent terms: is a response to absence of light; is a post-embryonic development
Aspect: biological process
Evidence codes: IBA biological aspect of ancestor; IEA electronic annotation; IMP mutant phenotype; TAS traceable author statement

Genes annotated directly (8):
- IAA20 (indole-3-acetic acid inducible 20): acts upstream of or within, IMP PMID:18298415
- AHL22 (AT-hook motif nuclear-localized protein 22): acts upstream of or within, IMP PMID:19517252
- BRI1 (Leucine-rich receptor-like protein kinase family protein): involved in, IEA
- PORB (protochlorophyllide oxidoreductase B): involved in, IBA
- RPN12a (regulatory particle non-ATPase 12A): acts upstream of or within, IMP PMID:11826296
- PORA (protochlorophyllide oxidoreductase A): involved in, IMP PMID:22278767; IBA
- COP1 (Transducin/WD40 repeat-like superfamily protein): acts upstream of or within, TAS PMID:11080276
- POR C (protochlorophyllide oxidoreductase C): involved in, IBA
